Gene set: tRNA aminoacylation (GO:0043039)
Species: Drosophila melanogaster
Database: FlyEnrichr library GO Biological Process 2018
Set type: genes annotated to a Gene Ontology biological process

Genes (10):
- AIMP1 (aaRS-interacting multifunctional protein 1)
- GatA (Glutamyl-tRNA amidotransferase, subunit A)
- GatB (Glutamyl-tRNA amidotransferase, subunit B)
- GatC (Glutamyl-tRNA amidotransferase, subunit C)
- MetRS (Methionyl-tRNA synthetase)
- ThrRS (Threonyl-tRNA synthetase)
- TyrRS (Tyrosyl-tRNA synthetase)
- TyrRS-m (Tyrosyl-tRNA synthetase, mitochondrial)
- ValRS (Valyl-tRNA synthetase)
- ValRS-m (Valyl-tRNA synthetase, mitochondrial)
